GO term: phosphomevalonate kinase activity
Species: Candida albicans SC5314
Database: Gene Ontology annotations
Description: Catalysis of the reaction: (R)-5-phosphomevalonate + ATP = (R)-5-diphosphomevalonate + ADP + H+.
Identifier: GO:0004631
Parent terms: is a kinase activity; is a phosphotransferase activity, phosphate group as acceptor
Aspect: molecular function
Evidence codes: IBA biological aspect of ancestor

Genes annotated directly (1):
- ERG8 (phosphomevalonate kinase): enables, IBA
